GO term: protein-phosphatidylethanolamide deconjugating activity
Species: Arabidopsis thaliana
Database: Gene Ontology annotations
Description: Catalysis of the reaction: [protein]-C-terminal L-amino acid-glycyl-phosphatidylethanolamide + H2O = [protein]-C-terminal L-amino acid-glycine + a 1,2-diacyl-sn-glycero-3-phosphoethanolamine. An example of this reaction is the removal of ATG8 from membranes to which it is covalently linked to a phosphatidylethanolamid via its terminal glycine residue.
Identifier: GO:0019786
Synonyms: Atg8-specific protease activity
Parent terms: is a hydrolase activity; is a catalytic activity, acting on a protein
Aspect: molecular function
Evidence codes: IBA biological aspect of ancestor; IEA electronic annotation; ISS sequence or structural similarity

Genes annotated directly (4):
- AT2G44140 (Peptidase family C54 protein): enables, IEA; IBA
- APG8A (Ubiquitin-like superfamily protein): enables, ISS PMID:12070171
- APG8H (Ubiquitin-like superfamily protein): enables, ISS PMID:12070171
- AT3G59950 (Peptidase family C54 protein): enables, IEA; IBA
